Organism: Homo sapiens
Source: Harmonizome dataset Sanger Dependency Map Cancer Cell Line Proteomics
Set type: cell line
Association: gene-cell line associations by differential expression of genes across cell lines
Measurement: protein expression by mass spectrometry

Higher abundance (100):
OSBP, IDH2, TACO1, OVCA2, CAPN1, BKGD, TRIM65, MED24, CCS, GMPR2, CASP14, GUK1, EIF2AK3, CCDC6, STX5, LYSMD2, GOLPH3L, SAP30BP, GSDMD, ERBB2, POLR1A, WIPF2, CLU, PPP1R1B, MGP,
G6PD, CLUH, APOL4, PSME4, CRABP2, CANT1, AKR1E2, NUDT2, SETD7, POLD1, LLGL2, GALK1, RAB1B, TTL, SEC16A, CDK12, FASN, MIEN1, ARFGEF3, PRDX1, AKR1A1, DCAF7, ARHGAP1, PSMD3, CEP131,
PBXIP1, GRB7, PDXDC1, CROCC, NIT1, ACOX1, GALK2, GRHPR, PSPH, GGCT, AQP5, DPP3, STARD10, BRD7, AAMDC, TSTD1, PADI2, PHYH, BET1L, TKFC, BLVRB, RAC1, CNOT12, QRICH1, RNY3P9,
TBC1D22A, WBP2, PPP1R9B, DHTKD1, LZTFL1, COL12A1, CMBL, NAPRT, ACSL1, HSPA1L, NOP9, TSEN54, SHMT1, ACYP2, NQO1, NHERF1, ME1, RECQL5, TRPT1, HEBP2, PPP1R3D, MSL1, NOL3, IDH1, CASKIN2

Lower abundance (99):
- RRP7A (ribosomal RNA processing 7 homolog A)
- CHAMP1 (chromosome alignment maintaining phosphoprotein 1)
- RAB34 (RAB34, member RAS oncogene family)
- MIR513A1 (microRNA 513a-1)
- GALNT3 (polypeptide N-acetylgalactosaminyltransferase 3)
- FGFRL1 (fibroblast growth factor receptor like 1)
- TAF4 (TATA-box binding protein associated factor 4)
- SSBP1 (single stranded DNA binding protein 1)
- UTP18 (UTP18 small subunit processome component)
- NOL7 (nucleolar protein 7)
- BSG (basigin (Ok blood group))
- PBRM1 (polybromo 1)
- TICRR (TOPBP1 interacting checkpoint and replication regulator)
- DHX33 (DEAH-box helicase 33)
- SNX2 (sorting nexin 2)
- PHF23 (PHD finger protein 23)
- PSIP1 (PC4 and SRSF1 interacting protein 1)
- LMNB1 (lamin B1)
- CAPZA1 (capping actin protein of muscle Z-line subunit alpha 1)
- BUD31 (BUD31 spliceosome associated protein)
- TCOF1 (treacle ribosome biogenesis factor 1)
- NCOA5 (nuclear receptor coactivator 5)
- NOL11 (nucleolar protein 11)
- SENP3 (SUMO specific peptidase 3)
- DDX24 (DEAD-box helicase 24)
- TK2 (thymidine kinase 2)
- WDR74 (WD repeat domain 74)
- USF1 (upstream transcription factor 1)
- ZNF326 (zinc finger protein 326)
- ZCCHC8 (zinc finger CCHC-type containing 8)
- NNT (nicotinamide nucleotide transhydrogenase)
- NCS1 (neuronal calcium sensor 1)
- GTF3C2 (general transcription factor IIIC subunit 2)
- PHLDA3 (pleckstrin homology like domain family A member 3)
- APOB (apolipoprotein B)
- HNRNPH1 (heterogeneous nuclear ribonucleoprotein H1)
- CRACR2B (calcium release activated channel regulator 2B)
- KIF2C (kinesin family member 2C)
- DIAPH3 (diaphanous related formin 3)
- HLA-H (major histocompatibility complex, class I, H (pseudogene))
- CHAF1B (chromatin assembly factor 1 subunit B)
- CCDC59 (coiled-coil domain containing 59)
- CRTC1 (CREB regulated transcription coactivator 1)
- NUP62 (nucleoporin 62)
- SIRT1 (sirtuin 1)
- CDC50A (cell division cycle 50 P4-ATPase accessory subunit A)
- NCAM2 (neural cell adhesion molecule 2)
- CNTRL (centriolin)
- CYP27A1 (cytochrome P450 family 27 subfamily A member 1)
- TMA16 (translation machinery associated 16 homolog)
- NIPSNAP3A (nipsnap homolog 3A)
- ANKS6 (ankyrin repeat and sterile alpha motif domain containing 6)
- HNRNPA0 (heterogeneous nuclear ribonucleoprotein A0)
- NOP14 (NOP14 nucleolar protein)
- WDR36 (WD repeat domain 36)
- FABP5P11 (fatty acid binding protein 5 pseudogene 11)
- LOC646626
- POLA2 (DNA polymerase alpha 2, accessory subunit)
- PPIL4 (peptidylprolyl isomerase like 4)
- USP11 (ubiquitin specific peptidase 11)
- FBL (fibrillarin rRNA 2'-O-methyltransferase)
- CLDN18 (claudin 18)
- SACK1B (scaffolding CK1 anchoring protein B)
- GPRC5A (G protein-coupled receptor class C group 5 member A)
- RMI2 (RecQ mediated genome instability 2)
- WDR18 (WD repeat domain 18)
- HCCS (holocytochrome c synthase)
- LYAR (Ly1 antibody reactive)
- TAF15 (TATA-box binding protein associated factor 15)
- RPS19BP1 (ribosomal protein S19 binding protein 1)
- NRAS (NRAS proto-oncogene, GTPase)
- CRELD1 (CRELD disulfide isomerase 1)
- NOL9 (nucleolar protein 9)
- POGZ (pogo transposable element derived with ZNF domain)
- NUFIP2 (nuclear FMR1 interacting protein 2)
- TIMCC (TIM double twin CX3C motif chaperone)
- POLR2L (RNA polymerase II, I and III subunit L)
- TMEM106B (transmembrane protein 106B)
- IPO8 (importin 8)
- ANKLE2 (ankyrin repeat and LEM domain containing 2)
- RBM10 (RNA binding motif protein 10)
- KPNB1 (karyopherin subunit beta 1)
- HLA-A (major histocompatibility complex, class I, A)
- CCM2 (CCM2 scaffold protein)
- MKKS (MKKS centrosomal shuttling protein)
- RRP9 (ribosomal RNA processing 9, U3 small nucleolar RNA binding protein)
- ACSL4 (acyl-CoA synthetase long chain family member 4)
- BYSL (bystin like)
- BRD2 (bromodomain containing 2)
- DHX30 (DExH-box helicase 30)
- CHCHD3 (coiled-coil-helix-coiled-coil-helix domain containing 3)
- BAZ1B (bromodomain adjacent to zinc finger domain 1B)
- C1QBP (complement C1q binding protein)
- PTGFRN (prostaglandin F2 receptor inhibitor)
- DNTTIP2 (deoxynucleotidyltransferase terminal interacting protein 2)
- PTPRS (protein tyrosine phosphatase receptor type S)
- CENPC (centromere protein C)
- ATG16L1 (autophagy related 16 like 1)
- CDCA5 (cell division cycle associated 5)

Gene set: UACC-893
cell line derived from Breast Carcinoma Tumour (Cell Model Passports, SIDM01186)
Link: https://cellmodelpassports.sanger.ac.uk/passports/SIDM01186
